Organism: Homo sapiens
Source: Enrichr library DisGeNET
Set type: genes associated with a disease
Resource: https://www.disgenet.org

Genes (75):
ACP5, ANP32B, CALCR, CCR5, CD28, CDK6, CEL, CRP, CTLA4, CTNNB1, CTSK, DEFB1, DEFB104A, DEFB104B, DEFB4A, DEFB4B, DHX15, DPP4, F2RL1, FCGR3A, FCGR3B, FLNB, GBA3, GYPA, HLA-DPB1,
HLA-DRB1, HLA-DRB4, IFNG, IL10, IL17A, IL4, KRT20, KRT3, LINC-ROR, LOC107984148, MIP, MMP2, MMP8, MPO, MS4A1, NOD2, NXF1, PARP9, PPARGC1A, PRTN3, PTGDR2, PTPN22, RING1, S100A7, SEC14L2,
SEMA6A, SERPINA1, SERPINA5, SERPINA6, SLC27A5, STING1, TGFB1, TGFB2, TIMP1, TIMP3, TLR4, TLR9, TNF, TNFAIP3, TNFRSF18, TNFRSF1A, TNFRSF4, TNFSF11, TNFSF13, TNFSF13B, TRAP, TRBV20OR9-2, USO1, WG, XCL1

Gene set: Granulomatosis with polyangiitis
